peptidase activator activity
Homo sapiens, Harmonizome dataset GO Molecular Function Annotations 2023

Increases the activity of a peptidase, any enzyme that catalyzes the hydrolysis peptide bonds. (Gene Ontology, GO_0016504)

Link: http://amigo.geneontology.org/amigo/term/GO:0016504
Set type: molecular function
Association: gene-molecular function associations from curated gene annotations
Measurement: association by literature curation

Genes (25):
- PINK1 (PTEN induced kinase 1)
- CLPX (caseinolytic mitochondrial matrix peptidase chaperone subunit X)
- PSME4 (proteasome activator subunit 4)
- NLRC4 (NLR family CARD domain containing 4)
- PSME3 (proteasome activator subunit 3)
- VSIR (V-set immunoregulatory receptor)
- PSME1 (proteasome activator subunit 1)
- EBAG9 (estrogen receptor binding site associated antigen 9)
- PCOLCE (procollagen C-endopeptidase enhancer)
- CASP8AP2 (caspase 8 associated protein 2)
- WDR48 (WD repeat domain 48)
- PSENEN (presenilin enhancer, gamma-secretase subunit)
- SVBP (small vasohibin binding protein)
- ADRM1 (ADRM1 26S proteasome ubiquitin receptor)
- PSME2 (proteasome activator subunit 2)
- APH1B (aph-1B gamma-secretase subunit)
- VCP (valosin containing protein)
- MAL (mal, T cell differentiation protein (MAL blood group))
- PCOLCE2 (procollagen C-endopeptidase enhancer 2)
- SART3 (spliceosome associated factor 3, U4/U6 recycling protein)
- PSMD14 (proteasome 26S subunit, non-ATPase 14)
- PRSS22 (serine protease 22)
- TANK (TRAF family member associated NFKB activator)
- APH1A (aph-1A gamma-secretase subunit)
- CAV1 (caveolin 1)
